Organism: Homo sapiens
Source: Harmonizome dataset CCLE Cell Line Gene CNV Profiles
Set type: cell line
Association: gene-cell line associations by copy number variation of gene across cell lines
Measurement: copy number variation by microarray

High copy number (206):
CXCR1, CATIP, CNOT9, SLC19A3, RPL37A, ZNF142, GPBAR1, USP37, CXCR2P1, TMBIM1, RUFY4, SLC11A1, TNP1, SMARCAL1, MIR26B, CCL20, VIL1, IGFBP2, CTDSP1, RNF25, STK36, ARPC2, AAMP, PNKD, CXCR2,
PLCD4, DAW1, IGFBP5, SPHKAP, BCS1L, TTLL4, PID1, MARCHF4, DNER, LOC200726, MIR3130-1, MIR3130-2, MDH1B, FASTKD2, CPO, MIR2355, DYTN, KLF7, PDPN, PRAMEF1, ACSL3, MOGAT1, TNS1, FARSB, SGPP2,
ZDBF2, ADAM23, LOC400736, LRRC38, PRAMEF17, PRAMEF16, PRAMEF14, PRAMEF9, PRAMEF15, LOC391003, PRAMEF19, PRAMEF20, KANSL1-AS1, KANSL1, DIRC3, CENPE, KIF1B, PARG, PARGP1, ZEB2, DEF8, CPS1-IT1, LOC284661, CD320, MYL1,
RPE, ACADL, KANSL1L, QTMAN, DFFA, CENPS-CORT, CORT, CENPS, LANCL1, AJAP1, CPS1, LINC01346, MIR4689, PRAMEF11, MIR4417, ANGPTL7, MTOR-AS1, MASP2, TARDBP, UBIAD1, CIROZ, DRAXIN, FBXO6, FBXO2, MAD2L2,
DISP3, UTS2, VAMP3, PER3, MIR4632, CFAP107, PRAMEF12, DNAJC15, AADACL4, AADACL3, RBP7, ACOT7, PLOD1, MIIP, MFN2, MTOR, SRM, EXOSC10, KIAA2013, DHRS3, TNFRSF8, AGTRAP, MTHFR, PGD, CASZ1,
GPR153, HES3, RNF207, ICMT, RPL22, PEX14, FBXO44, CHD5, TNFRSF9, PARK7, RNU6-48P, TNFRSF1B, MIR34A, ERRFI1, GPR157, NMNAT1, CLCN6, NPPA-AS1, NPPA, NPPB, IDH1, IDH1-AS1, LRRC37A2, KCNAB2, UBE4B,
SLC2A5, SLC2A7, MIR4252, HES2, ESPN, TMEM201, LZIC, CTNNBIP1, NSF, PRDM2, VPS13D, CCNYL1, FZD5, MIR4775, PLEKHM3, CRYGC, CRYGB, CRYGD, CRYGA, LOC100507443, SLC45A1, NOL9, PLEKHG5, TAS1R1, TNFRSF25,
ZBTB48, KLHL21, CA6, THAP3, PHF13, KCTD18, DNAJC11, METTL21A, CREB1, CLSTN1, PIK3CD-AS1, SGO2, NIF3L1, ORC2, AOX1, NPHP4, SPATS2L, PIK3CD, CLK1, PPIL3, LOC100507140, BZW1, AOX2P, ENO1-AS1, ENO1,
CASP10, MAIP1, TYW5, C2orf69, SATB2-AS1, FTCDNL1

Low copy number (627):
SPG7, SLC19A4P, BRF1, MXRA7, ZNF804B, HAS2, HAS2-AS1, SACK1A-AS1, MIR4663, SACK1A, TBC1D31, DSCC1, MTBP, LOC339166, COL14A1, UTP23, RAD21-AS1, MIR3610, RAD21, DERL1, FBXO32, NTAQ1, ZHX1, C8orf76, ZHX1-C8orf76,
TAF2, MRPL13, UBE2E2, AARD, SAMD12-AS1, TYW1B, ATAD2, MIR4268, CHPF, TMEM198, MIR3132, MIR3131, WNT6, CYP27A1, SLC23A3, WNT10A, PRKAG3, ASIC4, DNPEP, IHH, CFAP65, SPEG, LINC00608, ZFAND2B, CRYBA2,
FEV, DES, GMPPA, CDK5R2, ABCB6, LOC100129175, MIR375, RETREG2, TUBA4B, STK16, RESP18, TUBA4A, MIR153-1, ATG9A, PTPRN, GLB1L, DNAJB2, ANKZF1, CCN3, DEPTOR, FAM91A1, LRATD2, EIF3H, COLEC10, ENPP2,
KLHL38, SLC4A3, OBSL1, INHA, STK11IP, STK32C, NHEJ1, MED30, ANKRD11, LOC100132891, SNTB1, SLC30A8, KRT16P2, TRIB1, LINC00964, ZNF572, SQLE, CNPPD1, WASHC5, MAL2, ZHX2, TMEM65, TNFRSF11B, RNF139, NDUFB9,
TATDN1, TYW2, ANXA13, FER1L6-AS1, LINC00861, CARF, WDR12, LINC00536, SNORD11B, NOP58, SNORD70, SNORD11, ICA1L, NSMCE2, CCDC140, KCNE4, FAM117B, EPHA4, CD28, TMEM117, COL15A1, SNORD51, EEF1B2, SNORA41, PECR,
LINC01963, TMEM169, XRCC5, PAX3, ZFPM2, FZD7, SUMO1, TMEM237, CASP8, STRADB, TRAK2, ICOS, CTLA4, STAT1, ATIC, FN1, SCG2, RNU6-16P, MIR2053, MAP2, MRPL44, SERPINE2, CMKLR2, NDUFS1, GCSHP3,
NRP2, MIR5702, CDK15, MFF, MIR5703, TM4SF20, CYP20A1, PHF3, LOC100130451, H3P6, AP1S3, WDFY1, LOC646736, INO80D, PTH2R, PIKFYVE, IRS1, COL4A3, MPP4, CATSPERT, FLACC1, ALS2, VWC2L-IT1, MIR548F2, ABI2,
UNC80, CCDC179, FANCF, GAS2, AGFG1, RAPH1, BARD1, VWC2L, CUL3, FAM124B, LOC151484, GPR55, SVIP, MIR4776-1, MIR4776-2, MIR4439, LINC00607, BMPR2, EXT1, MIR1471, PDE6D, NPPC, LINC00471, COPS7B, HTR2B,
PSMD1, PTMA, SPATA3, B3GNT7, C2orf72, SPATA3-AS1, SNORD82, SNORD20, SNORA75, TEX44, LOC151475, CAB39, SLC17A6, ANO5, RHBDD1, PTH, COPB1, CALCA, CALCB, MIR5580, BMP4, NYAP2, LOC494141, SAA3P, SAA2,
MRGPRX3, SAA1, SAA2-SAA4, SAAL1, LDHA, SAA4, PDE3B, CYP2R1, HTATIP2, PRMT3, DBX1, FER1L6, NUCLEOLIN, ARMC9, MIR4777, RASSF10, CNIH1, CGRRF1, GMFB, CDKN3, MRGPRX2, PIK3C2A, C11orf58, BTBD10, SAMD12,
UEVLD, TSG101, IGSF22, LDHAL6A, MISFA, TMEM86A, SPTY2D1, MYOD1, TPH1, KCNC1, MRGPRX4, MIR4486, MIR4694, LOC100126784, NAV2-AS5, ANO3, USH1C, ALPP, ECEL1, SPP2, ITM2C, TRPS1, HJURP, MSL3B, NEU2,
UGT3A1, LINC00958, PSMA1, RRAS2, ARID2, SLC16A14, LINC00520, TBPL2, WDHD1, SOCS4, MAPK1IP1L, FBXO34, DLGAP5, IKZF2, LGALS3, ZDHHC13, ABCA12, COL4A4, NCR3LG1, OR7E14P, NUCB2, DOCK10, SMR3A, PARVA, LDHC,
GTF2H1, SMR3B, ECEL1P2, HPS5, EIF4E2, MIR5001, CHRND, TIGD1, CHRNG, ALPI, AP5M1, NAA30, CCDC198, MREG, SWAP70, LOC440028, NMUR1, SNORC, EFHD1, LOC100286922, SCARNA5, SCARNA6, SAG, BMAL1, KTN1-AS1,
KTN1, RPL13AP3, MIR4308, PLXNA4, RPS13, ARL4C, E2F8, CSRP3, TMEM260, EXOC5, TARP, MTRNR2L8, MIR4485, SBF2-AS1, ADM, SP100, MTSS1, KCNJ13, GIGYF2, UGT1A1, USP40, ATG16L1, DNAJB3P, OTX2, IRF8,
FBXO36, SP140, ATG14, SAMD4A, GCH1, CARINH, SOX6, TPPP, SERGEF, NAV2-AS4, SLC6A5, C11orf16, NRIP3, KRT8P41, SCUBE2, MIR5691, TMEM9B, WEE1, ZBED5-AS1, SNORD97, EIF4G2, ZBED5, RNF141, LYVE1, ASCL3,
DGKD, MIR4299, AKIP1, SNORA3B, SNORA3A, TRIM66, RPL27A, DKK3, COPS8, LOC644656, ZNF143, CSNK2A3, MIR548D2, MIR548AA2, ST8SIA1, NGEF, SPON1, RIC3, PELI2, CTR9, FAR1, CYB5R2, RBMXL2, ZNF214, OR10A2,
OR2D2, OR2D3, OR10A4, OR10A6, NLRP10, TRIP12, SP110, EIF3F, CCNC, PRDM13, MIR1233-1, MIR1233-2, TPH2, IPO7, SNORA23, PGAP2, RHOG, AGMAT, IRAG1-AS1, NLRP14, DDI2, INPP5D, CCKBR, OVCH2, SMPD1,
APBB1, CNGA4, CAVIN3, OR10A3, OR5P3, PTPN5, KRTAP5-AS1, KRTAP5-2, KRTAP5-1, KRTAP5-4, DUSP8, INSC, OR6A2, OR2AG1, DENND5A, TSTD3P, MRGPRG-AS1, MRGPRG, MRGPRE, OR7E12P, ZNF195, OR10A5, DNAJC16, LOC100506082, OR52N2,
OR52E6, TRIM6, TRIM6-TRIM34, TRIM34, TRIM5, STK33, NUP98, ART1, CHRNA10, GVINP1, MRPL17, USP47, INS, TH, TRPM5, TSSC4, CD81, ASCL2, C11orf21, TSPAN32, MIR4686, ACKR3, KCNQ1DN, MIR4687, PRSS56,
CTNNB1, SDHAP1, DIS3L2, CTRC, CASP9, UGT1A6, UGT1A4, UGT1A9, TUB, UGT1A7, UGT1A3, UGT1A8, UGT1A10, UGT1A5, EFHD2, TRIM21, OR52K1, OR51D1, TRIM68, OR51E2, OR52I1, OR52I2, C11orf42, OR2AG2, FHIP1B,
OR52W1, TRIM3, RRP8, ARFIP2, ILK, TIMM10B, OR52B2, OR56A1, OR56A4, KRTAP5-5, CTSD, IFITM10, KRTAP5-3, OR51F1, OR52E4, ART5, OR56A5, OR56A3, TSSC2, OR52B4, PLEKHA7, USP45, KCNJ11, RRM1, AMPD3,
OR52B6, ABCC8, OR51I1, OR52H1, UBQLNL, OR51B4, UBQLN3, OR51B6, OR51B2, OR51M1, GBX2, OR52N4, OR52D1, OR56B1, TMEM51-AS1, DCHS1, TPP1, TAF10, IGF2, IGF2-AS, MIR483, INS-IGF2, OR51E1, CELA2B, OTX2-AS1,
RAB17, LMO1, OR52K2, OR52M1, FHAD1, HPX, OR56B4, KRTAP5-6, FAM99B, MIR4298, TNNT3, OR51T1, OR51S1, OR51F2, OR52R1, OR52L1, ALPG, TRPM8, SLC67A1-AS, SLC67A1, CDKN1C, CARS1, SNORA54, PHLDA2, NAP1L4,
OR51G1, OR51G2, DRC11, ASB18, OR51I2, OR51Q1, KCNQ1OT1, PRLH, LSP1, SYT8, TNNI2, LINC01107, OR52J3, OR52E2, MMP26, OR51L1, C11orf40, MUC6, TOLLIP, MUC2, TOLLIP-DT, HBB, HBBP1, HBD, OR52A5,
OR52A1, HBE1, FAM99A, SLC35F4, COL6A3, TMEM51, ASB1, CELA2A, RBM44, MUC5B, PPFIBP2, OR51V1, HBG1, DNHD1, GATD1, CHID1, LOC171391, SNORA52, SLC25A22, PIDD1, TSPAN4, POLR2L, RPLP2, CEND1, AP2A2,
BRSK2, MRPL23

Gene list: MOTN1
cell line derived from haematopoietic_and_lymphoid_tissue (Cancer Cell Line Encyclopedia)
